GO term: fusion of virus membrane with host plasma membrane
Species: Sus scrofa
Database: Gene Ontology annotations
Description: Fusion of a viral membrane with the host cell membrane during viral entry. Results in release of the virion contents into the cytoplasm.
Identifier: GO:0019064
Synonyms: viral envelope fusion with host cell membrane; viral envelope fusion with host membrane; viral envelope fusion with host plasma membrane
Parent terms: is a membrane fusion involved in viral entry into host cell; is a membrane fusion
Aspect: biological process
Evidence codes: IEA electronic annotation

Genes annotated directly (2):
- CTSL (cathepsin L): involved in, IEA
- GAS6 (growth arrest specific 6): involved in, IEA
